microRNA set: PSMC3
Species: Homo sapiens
Database: miEAA, miRTarBase mature

microRNAs (3):
hsa-miR-23a-3p hsa-miR-92a-3p hsa-miR-196a-5p
